Organism: Mus musculus
Source: CellMarker 2.0
Tissue: Blood vessel
Condition: normal

Marker genes (1):
- Cd8: experiment (PMID 30923344)

Cell type: CD8 T cell, Blood vessel
Papers: Author Correction: Single-cell profiling reveals heterogeneity and functional patterning of GPCR expression in the vascular system. Nature communications 2019 (PMID 30923344)
